# GO0050678 regulation of epithelial cell proliferation

Organism: Rattus norvegicus
Source: miEAA, miRWalk GO mature

microRNAs (3):
- rno-miR-23b-3p
- rno-miR-34a-5p
- rno-miR-494-3p
